# SH2D2A

Organism: Homo sapiens
Source: Harmonizome dataset Pathway Commons Protein-Protein Interactions
Set type: interacting protein
Association: protein-protein associations from low-throughput or high-throughput protein-protein interaction data
Measurement: association by data aggregation

SH2 domain containing 2A. This gene encodes an adaptor protein thought to function in T-cell signal transduction. A related protein in mouse is responsible for the activation of lymphocyte-specific protein-tyrosine kinase and functions in downstream signaling. Alternative splicing results in multiple transcript variants. [provided by RefSeq, Mar 2010] (NCBI Entrez Gene Database, 9047)

Genes (102):
ABI1, ABI2, AKT1, AKT2, AKT3, AR, AXL, BAIAP2, BCR, BRK1, BTK, CD247, CD28, CD3G, CD80, CD86, CEP43, CNTRL, CPSF6, CUX1, CYFIP2, EGFR, ERBB2, FCGR1A, FCGR2A,
FCGR3A, FGF1, FGF10, FGF16, FGF17, FGF18, FGF19, FGF2, FGF20, FGF22, FGF23, FGF3, FGF4, FGF5, FGF6, FGF7, FGF8, FGF9, FGFR1, FGFR1OP2, FGFR2, FGFR3, FGFR4, FYN, GAB1,
GAB2, GRAP2, GRB2, IGHG1, IGHG2, IGHG3, IGHG4, IGKC, IGKV1-5, IGKV4-1, IGLC1, IGLC2, IGLC3, IGLC6, ITK, KDR, KIT, KL, KLB, LAT, LAT2, LCK, LCP2, LRRFIP1, MAP3K2,
MAPK7, MET, MYO18A, NCKAP1, PDPK1, PLCG1, PLCG2, RAC1, RHOA, SHC1, SMAD2, SMAD3, SOS1, SRC, SYK, TEC, TRIM24, TXK, VAV1, VAV2, VAV3, VCP, VEGFA, WASF1, WASF2,
WASF3, ZMYM2

Link: http://www.ncbi.nlm.nih.gov/gene/9047
